# Clear Cell Sarcoma Of Soft Tissue

Organism: Homo sapiens
Source: Harmonizome dataset DisGeNET Gene-Disease Associations
Set type: disease
Association: gene-disease associations curated from genetic association studies
Measurement: genetic association by data aggregation from genome-wide association and other genetic association studies

Genes (50):
AOC1, ATF1, BCOR, BRAF, CCS, CD151, CD6, CD99, CDKN2A, CIC, CREB1, CREBBP, CREM, CRTC1, CSF3, DDIT3, E2F4, EGFR, ERBB3, EWSR1, FOS, FUS, GDNF, HBEGF, IGF2,
IL6, KIT, MET, MITF, MLANA, MLH1, MRC1, MSH2, MSH6, MYC, NBN, NRAS, NRG1, P4HB, PDGFRB, PLAU, PTEN, RTL1, S100A1, S100B, SST, TFE3, TRIM11, TYR, VIM

Link: https://www.disgenet.org/browser/0/1/0/C0206651
